Transcription factor: epc-1 (Enhancer of polycomb-like protein)
Organism: Caenorhabditis elegans
Source: TFLink, small- and large-scale evidence

Targets (1327):
npp-25, pqn-20, drr-2, pig-1, snr-3, fbxb-85, serp-1.2, nhr-256, vps-60, ari-1.4, ulp-2, kin-29, sds-22, tmed-4, ify-1, col-71, nars-1, upp-1, ttll-4, rps-25, hst-2, nmat-2, fbxa-167, pisy-1, pmp-3,
taf-12, pas-6, smc-4, inf-1, lig-4, mek-5, nstp-4, tads-1, cdc-48.2, lin-13, ztf-7, set-17, mtch-1, isp-1, rpl-32, ubxn-6, rde-8, fipp-1, vha-16, bath-36, rps-17, dpy-22, istr-1, cope-1, eif-3.D,
aha-1, elpc-4, mans-1, fars-1, swsn-1, cyc-2.1, taap-1, spe-48, eas-1, kbp-4, rsp-7, air-1, mcd-1, psf-1, gex-3, cogc-6, wdr-60, nsun-5, swd-2.2, pcf-11, stt-3, rps-24, hpo-18, mdt-19, cbp-1,
cash-1, did-2, kbp-1, rpl-22, rbg-2, fem-1, plrg-1, acl-3, snx-1, pas-7, pqn-53, skpt-1, pas-4, vps-50, dld-1, mrps-7, chaf-2, fbxc-44, apb-1, nmad-1, spd-5, acy-1, mut-15, exos-8, uba-5,
znf-207, htz-1, madf-2, hmg-11, hpo-11, gly-13, chc-1, gas-1, rpl-39, hsp-1, rpl-36A, rde-4, mcrs-1, vars-1, npp-2, dnj-7, ubc-6, aly-3, ent-6, rpl-11.1, zip-1, cacn-1, mmab-1, mrpl-19, zipt-11,
efr-3, rpn-13, crt-1, polh-1, toe-1, rpl-23, tiar-2, mek-1, ekl-4, atf-6, snr-2, unc-50, dcr-1, ddp-1, aipl-1, pas-5, par-2, taf-4, mrpl-1, lin-53, fkb-2, wip-1, mex-1, copb-2, mbtr-1,
ddx-15, snr-6, nra-2, dpl-1, pbs-1, syx-5, smg-5, lem-4, rae-1, wdr-20, ced-9, erfa-3, efl-1, par-5, cec-3, aak-2, gst-36, exos-1, fip-1, mrpl-47, ints-5, atp-5, imp-2, atl-1, fubl-1,
rbd-1, czw-1, egl-4, ets-6, lpd-9, arle-14, pab-1, dolk-1, srh-16, eif-3.C, cnb-1, mtx-1, ints-1, icd-2, set-21, gen-1, aka-1, cec-5, dnj-16, cit-1.1, akt-2, mrg-1, atf-4, umps-1, lev-9,
dnj-20, cct-7, ubr-5, uvs-1, grk-1, rbmx-2, rmh-2, vha-10, pqn-51, wee-1.3, usp-39, ttx-7, lpd-6, his-1, abce-1, tmbi-4, atx-2, eif-1.A, phip-1, lig-1, aakb-2, npp-6, sys-1, klp-16, riok-2,
mpst-1, ess-2, bmy-1, idhb-1, nhl-3, cogc-2, rde-12, sart-3, sqv-8, eif-2D, dnj-1, hrpu-2, xnp-1, rpl-34, cra-1, atfs-1, ippk-1, sgn-1, ccdc-47, copd-1, pdi-3, hel-1, glp-4, skr-1, kup-1,
smo-1, pbs-4, pvf-1, ahsa-1, rpb-11, iff-2, crh-2, lgc-25, arl-8, rer-1, tut-2, gyf-1, dna-2, mrps-18B, hpo-8, gcy-35, smc-5, dlat-1, nasp-2, csa-1, set-16, cyk-3, ile-1, hsp-16.2, scc-1,
mai-2, tmem-107, daf-31, dagl-2, smu-1, got-2.2, ifg-1, nduf-6, C51G7.5, eif-3.G, ric-3, lin-7, sgt-1, pak-2, ymel-1, rab-1, sep-1, gfi-3, hsp-90, mes-2, slc-25A46, spk-1, rpa-2, cdt-1, egl-30,
agef-1, ubc-3, rbpl-1, nol-14, mogs-1, rad-23, nrd-1, kbp-3, sfxn-1.2, jmjd-4, epg-6, ubxn-4, rps-15A, wapl-1, rpt-1, egrh-2, nhr-182, lir-3, trm-2A, crn-1, popl-7, zwl-1, daf-19, clp-4, pqn-80,
madf-8, phb-2, snr-4, trpp-9, his-2, rnf-1, rpoa-12, cox-6B, hpr-17, shc-1, hsp-3, tbg-1, cdgs-1, thoc-5, hcp-2, bra-2, mppb-1, daf-15, emb-5, trap-4, tag-340, farl-11, ntl-11, natc-1, ima-2,
ccf-1, sin-3, ran-3, xbx-6, got-1.2, cpf-1, rfc-3, tmed-10, rpb-8, mdh-2, rpt-3, swp-1, unc-45, clp-2, mxl-2, cel-1, ech-2, ucr-1, fbxb-58, tiar-1, pash-1, scc-2, set-25, rps-20, mob-4,
aman-2, xpo-2, cyl-1, pdi-1, pid-4, sri-5, larp-1, unc-108, rpn-7, cpt-2, rps-28, rsa-2, exo-1, xpo-1, npp-22, jun-1, smr-1, cgp-1, tag-280, wwp-1, npp-19, uba-2, sgo-1, nhr-109, sftb-2,
pid-3, lsm-5, atp-3, mig-5, gbf-1, hmg-6, arf-5, rad-51, pbrm-1, maph-1.2, drh-1, vha-1, sqv-4, srh-2, pld-1, rpl-18A, his-3, hex-3, ints-11, ima-3, daf-41, slc-36.4, ent-1, rack-1, drp-1,
wdr-5.1, unc-37, cdk-9, tag-266, mccc-1, unc-59, dad-1, mes-3, mau-2, jmjd-1.2, tag-342, pri-1, epn-1, cct-6, txdc-9, idhg-1, rbc-2, idh-1, mak-2, gss-1, mix-1, rde-3, rpt-5, ubc-9, smg-2,
rme-4, clec-53, ska-3, cct-3, tsfm-1, islo-1, Y74C10AM.1, mob-3, vha-4, ttc-4, cebp-2, fcd-2, chd-7, cap-2, teg-4, sec-24.1, bath-40, nhr-59, clsp-1, ugt-34, abhd-12, mcm-6, msra-1, rpl-10L, let-711,
dlst-1, rpl-13, ufc-1, eif-1, mdt-8, mbf-1, mrps-15, tent-5, mlcd-1, micu-1, ubc-18, spat-1, bca-2, his-72, grld-1, rfc-4, rpl-11.2, rpl-21, praf-3, bed-1, tsn-1, taf-6.2, pola-1, mel-46, cdc-48.1,
unc-69, pafo-1, tag-281, taf-10, rpl-28, rpn-3, ego-2, rpn-5, ppm-1.H, mus-101, rpn-1, vdac-1, sup-35, idhg-2, fbxc-23, pigm-1, iffb-1, srp-7, lgg-3, usp-48, rpn-11, aars-2, hlh-11, calf-1, rps-19,
tag-30, ostd-1, pole-4, rad-54.L2, rbg-1, hlh-30, sld-2, cox-6C, gly-10, npp-9, lin-23, let-504, lin-54, chin-1, bbs-9, rps-4, sam-4, adr-1, snfc-5, mei-1, spg-7, nspc-17, tcer-1, egli-1, act-3,
chat-1, dhc-1, dpm-3, lin-35, rpl-17, gly-7, ugtp-1, hgap-2, tbck-1, rsp-3, unc-40, pges-2, nlp-4, dcaf-1, cars-1, snap-1, mrpl-16, bet-2, eaf-1, rpc-1, smgl-2, lsd-1, atp-4, sdc-2, capg-2,
tmed-3, fld-1, cor-1, rbm-39, sqd-1, panl-3, nrde-2, ash-2, nos-3, snx-3, let-607, phb-1, cox-6A, sma-2, mrpl-39, mtss-1, dhhc-9, kin-3, hmg-1.1, rpl-10a, gpb-2, mog-5, cox-5A, dhhc-1, npp-16,
smg-8, dkf-2, lmtr-3, kbp-5, eif-2beta, ric-19, rpl-35, smc-3, gtsf-1, sur-2, gpa-7, lsy-13, tctn-1, hxk-2, vps-24, usp-33, gpap-1, suds-3, mrps-10, gei-6, trxr-1, ikke-1, amph-1, fust-1, akap-17A,
clu-1, acdh-3, gkow-1, sftd-3, atp-1, bath-41, eef-2, prdx-2, lin-36, nprt-1, hcf-1, gsr-1, sym-4, csc-1, pek-1, rbg-3, nud-1, lmd-3, rps-3, tofu-1, rrf-3, fib-1, cyn-5, wdr-5.2, ruvb-2,
nuo-3, lsm-1, rps-9, mcm-4, wht-3, vha-15, sms-2, dnj-11, ptp-2, vha-6, ndx-6, lsy-12, mlc-5, mics-1, vha-19, pas-1, mrps-6, sucl-2, ceh-88, spr-1, enpl-1, eef-1G, simr-1, ucr-2.1, rps-15,
knl-1, trap-1, snf-10, xbp-1, scp-1, rars-1, crls-1, isy-1, sax-1, akir-1, plp-2, mrpl-44, abhd-5.2, rpn-8, rpl-3, crh-1, exos-4.1, mcm-10, rab-18, asg-2, lin-5, sco-1, enu-3.3, dhod-1, rps-10,
gei-17, dnj-28, rpl-4, nol-58, usp-5, mig-22, nxf-1, rbm-12, coq-3, copa-1, mrpl-28, mxt-1, spat-2, urm-1, mog-3, eif-3.B, pph-4.1, rpl-7A, snpc-1.1, hrpa-1, hrpf-2, pas-3, cct-1, ufd-3, rbm-3.1,
exoc-8, rpl-30, agt-2, ctns-1, ech-5, pqn-59, wdr-48, mrps-34, sel-9, mdt-6, ppm-1.G, rpoa-1, cyn-1, vig-1, gtbp-1, zip-9, lgg-1, gad-1, mev-1, cyn-11, cyb-1, fntb-1, gid-8, vps-25, fipr-17,
his-48, ima-1, pas-2, manf-1, ksr-2, vps-39, pkc-3, zipt-1, wdfy-2, seip-1, ubc-12, ran-4, ins-39, cmt-1, alh-9, sec-16A.1, pigb-1, epg-4, cts-1, idha-1, epg-8, ilkp-1, mdt-18, set-26, alg-5,
skr-19, mcm-7, nfki-1, cox-4, wah-1, exo-3, sod-1, pcmd-1, tbc-3, eef-1A.1, perm-3, ostf-4, har-1, clpf-1, pbs-7, rheb-1, srlf-36, FKBP-2, rpl-36, mel-28, piga-1, thoc-7, ears-2, rpac-19, rpl-29,
aakg-5, nol-10, atp-2, cox-14, gyg-2, zfp-3, enu-3.1, madf-9, arf-6, pph-4.2, ttc-37, srr-10, vps-15, ipgm-1, vha-14, cct-8, sel-5, attf-3, figl-1, rplp-2.2, gmps-1, erp-44.1, ril-1, agl-1, rde-10,
sec-24.2, sar-1, mif-3, immp-1, unc-94, rpl-38, npp-15, exos-2, rps-23, nbet-1, cdk-12, rfp-1, cit-1.2, abtm-1, btbd-10, rpb-5, sec-3, pgk-1, iff-1, sec-23, edc-3, dpy-27, xpf-1, rpl-37A, cdk-1,
rpb-3, pfd-5, rps-11, lin-28, dohh-1, dus-2, adpr-1, abi-1, npp-18, dcs-1, mis-12, vps-37, hphd-1, piit-1, dnj-13, cct-5, hpo-9, nhr-142, tre-1, smn-1, erfa-1, nhr-49, eor-2, lin-40, unc-16,
hmg-12, snu-23, sas-5, vha-12, eif-2Bepsilon, uri-1, gcn-2, rsr-1, fbxa-90, zipt-7.2, emb-27, act-4, uso-1, col-2, chch-3, spcs-2, nefr-1, cyb-3, sdhb-1, rpb-4, kgb-1, rps-8, rpia-1, aps-3, mrps-17,
ceh-100, eif-2gamma, unc-14, sas-6, zyg-1, rbm-5, szy-20, nkcc-1, ttc-7, npp-10, srpa-72, spe-39, npp-1, spn-4, rpsa-1, rbm-25, uggt-1, haf-6, kars-1, aco-2, atg-3, epc-1, tbb-1, rpn-6.1, sdc-1,
nuo-2, eif-2A, crn-7, exos-3, him-6, nhr-95, vbh-1, zen-4, bir-1, cyy-1, golg-2, bag-1, ubxn-2, pcaf-1, puf-9, rab-6.1, patr-1, eif-3.I, pygl-1, larp-5, rpa-1, rpl-41.2, nol-56, hsp-70, nsf-1,
rfc-1, tasp-1, mzt-1, nola-3, timm-17B.1, cisd-3.2, rps-12, klp-18, baf-1, SRP54, sec-61.A, itsn-1, rab-5, rpl-31, vps-32.1, frpr-14, app-1, egg-5, hrpu-1, eif-3.E, vha-9, air-2, ribo-1, cdc-14, lem-3,
nucb-1, mrpl-9, pqn-39, mrpl-49, rps-27A, sqv-3, rps-27, rpl-15, tub-2, sucg-1, acl-1, srf-3, sas-4, maea-1, eel-1, kle-2, rom-4, hrpr-1, ubr-4, nap-1, rpl-8, fbxa-66, hach-1, rpt-2, teg-1,
tofu-6, ucr-2.2, dcap-2, ant-1.1, thoc-1, nuo-1, adah-1, aps-1, eif-2Bdelta, ndk-1, npp-8, ruvb-1, yif-1, pfs-2, ppfr-2, cap-1, glr-6, pfd-1, dnj-9, rps-14, dot-1.1, bli-4, rab-11.1, rtfo-1, spd-1,
ubq-2, cox-5B, swsn-3, icd-1, eat-16, pde-2, stc-1, gmn-1, ufd-2, rps-26, dhhc-7, ssb-1, atg-18, attf-2, daf-18, cids-2, rsp-5, zyg-8, bli-6, symk-1, gly-9, cpn-3, asg-1, san-1, cyk-4,
fan-1, rsp-2, dnj-12, lsy-2, dvc-1, hip-1, rsl-24D1, mnk-1, chmp-7, apc-2, sqv-6, ubql-1, unc-119, enu-3.5, unc-85, hcp-4, bub-1, taf-11.3, pbs-3, sdhd-1, isw-1, toc-1, jtr-1, rnf-121, mab-20,
rnp-6, metl-2, smu-2, nduf-9, npp-7, pdi-6, rcor-1, dxbp-1, lbp-4, nsun-1, rps-29, lpd-7, hira-1, orc-5, rpl-6, cic-1, mcm-2, dnj-8, dhs-2, dnj-22, hut-1, rpl-5, cisd-3.1, cnk-1, phm-2,
rps-6, clic-1, btf-1, plk-1, ssl-1, rgs-1, emc-6, fzo-1, rib-2, cey-4, fbxb-88, abcf-2, nurf-1, mask-1, tbcd-1, mec-6, cJTB-like, hat-1, impt-1, nmt-1, haf-3, lin-61, fahd-1, mog-4, sec-22,
mrpl-45, otub-2, sdz-35, nfx-1, nbs-1, eef-1B.2, smg-1, rps-18, him-17, uaf-2, wve-1, mom-1, rfth-1, vha-17, dnj-29, imb-1, cosa-1, jmjc-1, utp-20, hsp-6, strm-1, rpl-12, rps-7, snr-1, rps-5,
let-92, zip-2, sti-1, cept-2, dnc-3, vps-2, pap-1, fkb-7, spt-16, nrde-4, mrps-23, immt-1, enu-3.6, pqn-70, bre-1, tbcb-1, rpl-7, hmgr-1, cpsf-1, cup-14, cpf-2, rgs-5, srpa-68, lnkn-1, hsr-9,
rpl-24, dli-1, rsp-6, tres-1, mrps-21, ppk-3, hsp-60, mdf-1, hsp-16.41, fbxa-63, mys-4, rpl-35A, frg-1, tfg-1, rbm-3.2, tars-1, supr-1, rpl-26, krr-1, math-33, pcn-1, mrs-2, mrpl-11, ehs-1, nol-6,
xrep-4, ubc-7, nft-1, mrpl-55, tin-44, pdr-1, dscc-1, usp-3, npp-12, jhdm-1, mrps-24, ntl-2.1, swsn-6, epg-5, lem-2, nath-10, pri-2, mib-1, qars-1, rad-8, cup-15, rpn-12, iars-1, arid-1, erh-1,
zipt-9, nhl-2, exos-9, rsp-1, enu-3.2, rps-2, kat-1, ztf-13, rrsr-1, num-1, pabp-2, cyn-7, ife-4, ubh-4, ftt-2, kin-19, cyc-1, snx-13, acl-6, nubp-1, agt-1, dnsn-1, ekl-5, rps-13, hyls-1,
nduf-7, eif-2Bbeta, cec-7, psf-2, edc-4, fbxa-120, asd-1, lido-7, ragc-1, ctf-4, snrp-27, rpl-9, ccr-4, algn-6, act-1, sucl-1, natb-1, rab-7, hpo-29, zip-4, rpb-6, snt-2, tag-267, vha-8, uba-1,
gst-43, ndc-80, col-38, lntl-1, cku-80, sec-61.G, hsp-4, chp-1, swsn-9, nhr-90, egl-45, fbxa-137, rpl-14, tin-9.2, spdl-1, aps-2, clec-104, ama-1, hsp-110, cav-2, rab-39, syf-1, denn-4, fau-1, cdc-42,
rad-54.L, vps-51, mrps-25, mrpl-15, mmcm-1, mafr-1, emr-1, rps-21, tim-1, ubc-20, xpo-3, mans-3, sbt-1, lpd-2, mrpl-17, mrpl-35, rpn-9, npp-14, act-2, scyl-1, puf-12, tos-1, sec-12, mrt-2, mrpl-12,
algn-13, sod-2
